Gene set: PMC7000332-main.nxml--AR AR
Species: Homo sapiens
Database: Enrichr library Rummagene transcription factors
Study: PMC7000332
Set type: gene sets mined from supplementary tables of open-access papers
Resource: https://rummagene.com/

Genes (30):
AURKB, BLM, CBL, CDH1, CEBPA, CTNNA1, DPYD, ERBB3, ESR1, FANCL, FGFR2, GATA3, GRIN2A, IKBKE, JAK3, KRAS, MCL1, MPL, NF1, NTHL1, PBRM1, PMS2, PRUNE2, RAF1, SDHB,
SMAD2, SPEN, TET2, TSC2, XRCC2
